# calcium ion transport

Organism: Bos taurus
Source: Gene Ontology annotations
Aspect: biological process
Evidence codes: IBA biological aspect of ancestor; IDA direct assay; IEA electronic annotation; ISS sequence or structural similarity

The directed movement of calcium (Ca) ions into, out of or within a cell, or between cells, by means of some agent such as a transporter or pore.

Genes annotated directly (13):
- CATSPER1 (cation channel sperm associated 1): involved in, IBA; IEA
- CNGA1 (cyclic nucleotide gated channel subunit alpha 1): involved in, IDA PMID:10352032; IDA PMID:9878057; IEA
- CCL3 (chemokine (C-C motif) ligand 3): involved in, ISS
- PKD2 (polycystin 2, transient receptor potential cation channel): involved in, ISS
- ATP2C1 (ATPase secretory pathway Ca2+ transporting 1): involved in, IEA; ISS
- CNGA3 (cyclic nucleotide gated channel subunit alpha 3): involved in, IDA PMID:7512693; IDA PMID:8170936; IDA PMID:9878057; IEA
- SLC8A1 (solute carrier family 8 member A1): involved in, IEA; ISS
- CNGA2 (cyclic nucleotide gated channel subunit alpha 2): involved in, IDA PMID:9878057; IEA
- CASR (calcium sensing receptor): involved in, ISS
- ITPR3 (inositol 1,4,5-trisphosphate receptor type 3): involved in, IEA; ISS
- ANXA6 (annexin A6): involved in, ISS; IBA
- CHRNA7 (cholinergic receptor, nicotinic, alpha 7): involved in, ISS; IBA
- CNGB1 (cyclic nucleotide gated channel subunit beta 1): involved in, IDA PMID:10352032; IEA

Genes annotated directly: involved in, IEA (40):
A0AAA9S9T4, ATP2A1, ATP2A2, ATP2A3, ATP2B1, ATP2B2, ATP2C2, CACNA1S, CACNA2D1, CACNG1, CACNG2, CACNG3, CACNG4, CACNG5, CACNG6, CACNG7, CACNG8, CALCRL, CATSPER2, CCL5, CCL8, CCR5, CDH23, CNGB3, ITPR1,
ITPR2, KCNN4, LETM1, PKD1, RAMP2, RAMP3, RYR1, RYR2, RYR3, SLC24A1, SLC8A2, SLC8A3, TMEM165, TRPV5, TRPV6

Genes annotated directly: involved in, IBA (19):
CACNB1, CACNB2, CACNB3, CHRNA1, CHRNA10, CHRNA2, CHRNA3, CHRNA4, CHRNA5, CHRNA6, CHRNB1, CHRNB3, CHRNB4, CHRND, CHRNE, CHRNG, HTR3A, HTR3B, TRPM7

Further genes annotated to more specific terms (120):
NCS1, HTR2B, PTPRC, CALHM1, ORAI1, CACNA1B, SLC24A2, MCOLN1, ATP2B4, AFG3L2, TRPC3, ERO1A, TRPC1, ANXA2, STIM2, GRINA, P2RX7, GRIN2A, SLC35G1, MICU1, MS4A1, GRIN1, TRPM8, CACNB4, FGF2,
MICU2, MAIP1, EDNRB, VDAC1, PLCG2, ORAI2, TRPM4, PLCL2, CACNA1A, TMC1, TMBIM6, IBTK, SLC24A5, TRPM6, F1MLH0, TPCN2, TRPV3, CACNA1C, E1B863, P2RX6, SLC24A3, GRIN2C, FKBP1B, TMEM38A, CATSPER3,
GRIN3B, TRPA1, CACNA1D, CRACR2A, MCUR1, TMEM37, CACHD1, PANX3, TMEM65, TRPV2, TMEM38B, TRPC4, F2R, LETM2, SLC8B1, TMCO1, P2RX1, OPRM1, MICU3, NOL3, CALHM2, FAIM2, SCN11A, FKBP1A, LOC101904413,
TRPV4, SRL, TRPM2, PKD1L3, ANXA1, TRPC7, PKD2L1, GP1BA, TRPM3, GCK, SLC30A1, TRPC6, MCU, GRM7, TRPC2, PLCB1, CACNA1E, ORAI3, CACNA1I, CACNA1F, HSPA9, GP5, P2RX2, SELENON, STIM1,
EDN1, GRIN2B, SLC24A4, PLCB4, CACNA1G, GP9, CACNA2D3, CATSPER4, HTR2A, P2RX4, SMDT1, GRIN2D, PLCG1, TRPM1, DDIT3, LCK, TMC2, TRPC5, EDNRA, TRPV1

Identifier: GO:0006816
Synonyms: calcium transport
Parent terms: is a metal ion transport
Child terms with annotated genes: store-operated calcium entry (7); Golgi calcium ion transport (2); sarcoplasmic reticulum calcium ion transport (10); calcium ion import (19); calcium ion transmembrane transport (156); calcium ion export (3); calcium ion import into cytosol (12)
